Organism: Mus musculus
Source: MSigDB 2026.2.Mm, GO molecular function

Members (734):
Aanat, Abhd14a, Abhd14b, Abhd4, Abhd5, Abhd8, Acaa1a, Acaa1b, Acaa2, Acat1, Acat2, Acat3, Acly, Acnat1, Acnat2, Acsm1, Acsm2, Acsm3, Acsm4, Acsm5, Agpat1, Agpat2, Agpat3, Agpat4, Agpat5,
Aktip, Alas1, Alas2, Amfr, Anapc10, Anapc11, Ankib1, Arel1, Arih1, Arih2, Ark2c, Ark2n, Armc5, Asb1, Asb12, Asb2, Asb4, Aspg, Atat1, Ate1, Atf2, Atg10, Atg12, Atg3, Atg5,
Aurkaip1, Awat1, Awat2, Baat, Bard1, Bcor, Bfar, Birc2, Birc3, Birc5, Birc6, Birc7, Bloc1s1, Brap, Brca1, Brca2, Brd1, Brpf1, Brpf3, Bspry, Btrc, Casd1, Cbl, Cblb, Cblc,
Cbll1, Cbx4, Ccnb1ip1, Ccnc, Cdc34, Cdc34b, Cdc42, Cdk8, Cdkn2a, Cdkn2b, Cdyl, Cers1, Cers2, Cers3, Cers4, Cers5, Cers6, Chat, Chfr, Cln5, Clock, Clybl, Cnot4, Cop1, Cpt1a,
Cpt1b, Cpt1c, Cpt2, Cracr2b, Crat, Crebbp, Crot, Cs, Csl, Cul1, Cul3, Cul4a, D7Ertd443e, Dbt, Dcst1, Dcun1d1, Dcun1d2, Dcun1d3, Dcun1d4, Dcun1d5, Ddb2, Dgat1, Dgat2, Dgat2l6, Dlat,
Dlst, Dtl, Dtx1, Dtx2, Dtx3, Dtx3l, Dtx4, Dzip3, E4f1, Egr2, Elovl1, Elovl2, Elovl3, Elovl4, Elovl5, Elovl6, Elovl7, Elp3, Ep300, Epb42, Esco1, Esco2, F13a1, Fancf, Fancl,
Fasn, Fbxl14, Fbxl22, Fbxl3, Fbxo11, Fbxo15, Fbxo17, Fbxo2, Fbxo27, Fbxo30, Fbxo4, Fbxo40, Fbxo44, Fbxo6, Fbxw11, Fbxw8, Fcor, G2e3, Gcat, Ggt1, Ggt5, Gid4, Glul, Glyat, Glyatl3,
Gm20517, Gm4952, Gm6993, Gnpat, Gnpnat1, Gpam, Gpat2, Gpat3, Gpat4, Gtf2b, Gtf3c4, Hace1, Hadha, Hadhb, Hat1, Hdac4, Hdac6, Hectd1, Hectd2, Hectd3, Hectd4, Hecw1, Hecw2, Herc1, Herc2,
Herc3, Herc4, Herc6, Hgsnat, Hhat, Hltf, Hmgcs1, Hmgcs2, Huwe1, Ifnb1, Ing3, Ing4, Irf2bp1, Irf2bpl, Itch, Jade1, Jade2, Kat14, Kat2a, Kat2b, Kat5, Kat6a, Kat6b, Kat7, Kat8,
Katna1, Kcmf1, Kctd13, Keg1, Klhl13, Klhl20, Klhl21, Klhl42, Klhl9, Lcat, Lclat1, Lipc, Lipt1, Lipt2, Lnx1, Lnx2, Lonrf1, Lonrf2, Lonrf3, Lpcat1, Lpcat2, Lpcat2b, Lpcat3, Lpcat4, Lpgat1,
Lrat, Lrsam1, Ltn1, Maea, Magel2, Malt1, Map3k1, Marchf1, Marchf10, Marchf11, Marchf2, Marchf3, Marchf4, Marchf5, Marchf6, Marchf7, Marchf8, Marchf9, Mboat1, Mboat2, Mboat4, Mboat7, Mcat, Mcm3ap, Mdm2,
Meaf6, Med1, Med10, Med11, Med12, Med17, Med18, Med21, Med23, Med24, Med27, Med30, Med31, Med6, Med7, Med8, Mefv, Mettl8, Mex3c, Mgrn1, Mib1, Mib2, Mid1, Mid2, Mkrn1,
Mkrn2, Mkrn3, Mogat1, Mogat2, Msl2, Mul1, Mycbp2, Mylip, Naa10, Naa11, Naa12, Naa15, Naa20, Naa30, Naa40, Naa50, Naa60, Naa80, Nags, Nat1, Nat10, Nat14, Nat2, Nat3, Nat8,
Nat8f1, Nat8f2, Nat8f3, Nat8f4, Nat8f5, Nat8f7, Nat8l, Nat9, Nccrp1, Ncoa1, Ncoa3, Nedd4, Nedd4l, Neurl1a, Neurl1b, Neurl2, Neurl3, Neurl4, Nfx1, Nhlrc1, Nhlrc3, Nmt1, Nmt2, Nosip, Nsmce1,
Nsmce2, Nt5c2, Oacyl, Obi1, Oga, Ogt, Osgep, Osgepl1, Oxsm, Pafah1b2, Pafah1b3, Pafah2, Pcgf3, Pcgf5, Pdhx, Pdzrn3, Peli1, Peli2, Peli3, Pex10, Pex2, Phf10, Phf7, Pias1, Pias2,
Pias3, Pias4, Pigw, Pja1, Pja2, Pla2g15, Pla2g4a, Pla2g4c, Pla2g4e, Plaat1, Plaat3, Plaat5, Pld3, Pld4, Pml, Pnpla1, Pnpla2, Pnpla3, Pnpla5, Porcn, Ppil2, Ppp1r11, Prdx6, Prdx6b, Prkn,
Prpf19, Qpct, Qpctl, Rabgef1, Rad18, Rad54l2, Rag1, Ranbp2, Rbbp6, Rbck1, Rbx1, Rc3h1, Rc3h2, Rchy1, Rffl, Rfpl4, Rfwd3, Ring1, Rlim, Rmnd5a, Rmnd5b, Rnf10, Rnf103, Rnf11, Rnf111,
Rnf112, Rnf113a1, Rnf113a2, Rnf114, Rnf115, Rnf121, Rnf122, Rnf123, Rnf125, Rnf126, Rnf128, Rnf13, Rnf130, Rnf133, Rnf135, Rnf138, Rnf138rt1, Rnf139, Rnf14, Rnf141, Rnf144a, Rnf144b, Rnf145, Rnf146, Rnf148,
Rnf149, Rnf150, Rnf151, Rnf152, Rnf157, Rnf166, Rnf167, Rnf168, Rnf169, Rnf170, Rnf180, Rnf181, Rnf182, Rnf183, Rnf185, Rnf186, Rnf187, Rnf19a, Rnf19b, Rnf2, Rnf20, Rnf208, Rnf212, Rnf212b, Rnf213,
Rnf214, Rnf215, Rnf216, Rnf217, Rnf220, Rnf223, Rnf225, Rnf227, Rnf25, Rnf26, Rnf26rt, Rnf31, Rnf34, Rnf38, Rnf39, Rnf4, Rnf40, Rnf41, Rnf43, Rnf44, Rnf5, Rnf6, Rnf7, Rnf7l, Rnf8,
Rnft1, Rnft2, Rpgr, Rspry1, Sat1, Sat2, Satl1, Scp2, Sh3glb1, Sh3rf1, Sh3rf2, Sh3rf3, Sharpin, Shprh, Siah1a, Siah1b, Siah2, Siah3, Sirt1, Sirt2, Sirt3, Sirt4, Sirt5, Sirt6, Sirt7,
Skp1, Slc27a3, Smarce1, Smurf1, Smurf2, Soat1, Soat2, Sphk1, Sptlc1, Sptlc2, Sptlc3, Sptssa, Sptssb, Stub1, Sumo2, Sumo3, Syvn1, Tada2a, Taf1, Taf10, Taf9, Tafazzin, Tgm1, Tgm2, Tgm3,
Tgm4, Tgm5, Tgm6, Tgm7, Tlcd3b, Tmem129, Tmem68, Tnfaip1, Tnfaip3, Topors, Traf2, Traf3, Traf3ip2, Traf4, Traf5, Traf6, Traf7, Traip, Trim10, Trim11, Trim12a, Trim12c, Trim13, Trim14, Trim15,
Trim16, Trim17, Trim2, Trim21, Trim23, Trim24, Trim25, Trim26, Trim27, Trim28, Trim3, Trim30a, Trim30b, Trim30c, Trim30d, Trim31, Trim32, Trim33, Trim34a, Trim34b, Trim35, Trim36, Trim37, Trim38, Trim39,
Trim40, Trim41, Trim43a, Trim43b, Trim43c, Trim44, Trim45, Trim47, Trim5, Trim50, Trim52, Trim54, Trim55, Trim56, Trim58, Trim59, Trim6, Trim60, Trim62, Trim63, Trim65, Trim66, Trim68, Trim69, Trim7,
Trim71, Trim72, Trim75, Trim8, Trim9, Triml1, Triml2, Trip12, Ttc3, Uba7, Ube2a, Ube2b, Ube2c, Ube2d1, Ube2d2a, Ube2d2b, Ube2d3, Ube2dnl1, Ube2dnl2, Ube2e1, Ube2e2, Ube2e3, Ube2f, Ube2g1, Ube2g2,
Ube2h, Ube2i, Ube2j1, Ube2j2, Ube2k, Ube2l3, Ube2l6, Ube2m, Ube2n, Ube2o, Ube2q1, Ube2q2, Ube2q2l, Ube2ql1, Ube2r2, Ube2s, Ube2t, Ube2u, Ube2v1, Ube2w, Ube2z, Ube3a, Ube3b, Ube3c, Ube3d,
Ube4a, Ube4b, Ubox5, Ubr1, Ubr2, Ubr3, Ubr4, Ubr5, Ubr7, Ufc1, Ufl1, Uhrf1, Uhrf2, Usp22, Vps11, Vps18, Wdr24, Wdsub1, Wsb1, Wwp1, Wwp2, Xiap, Ykt6, Zdhhc1, Zdhhc11,
Zdhhc12, Zdhhc13, Zdhhc14, Zdhhc15, Zdhhc16, Zdhhc17, Zdhhc18, Zdhhc19, Zdhhc2, Zdhhc20, Zdhhc21, Zdhhc22, Zdhhc23, Zdhhc24, Zdhhc25, Zdhhc3, Zdhhc4, Zdhhc5, Zdhhc6, Zdhhc7, Zdhhc8, Zdhhc9, Zfp451, Zfp598, Zfp91,
Zmiz1, Zmiz2, Znfx1, Znrf1, Znrf2, Znrf3, Znrf4, Zswim2, Zzef1

Gene list: GOMF_ACYLTRANSFERASE_ACTIVITY
acyltransferase activity
Exact source: GO:0016746
